staurosporine
Homo sapiens, DSigDB

Evidence: Therapeutic Target Database

Inhibitor (9):
CDK2, GSK3B, IKBKB, ITK, LCK, PDPK1, PIK3CG, PRKCQ, SYK
